Set: regulation of protein polymerization
Species: Homo sapiens
Database: Harmonizome dataset GO Biological Process Annotations 2015
Description: Any process that modulates the frequency, rate or extent of the process of creating protein polymers. (Gene Ontology, GO_0032271)
Link: http://amigo.geneontology.org/amigo/term/GO:0032271
Set type: biological process

Genes (127):
- ACTR2 (actin related protein 2)
- ACTR3 (actin related protein 3)
- ACTR3B (actin related protein 3B)
- ACTR3C (actin related protein 3C)
- ADD1 (adducin 1)
- ADD2 (adducin 2)
- ALOX15 (arachidonate 15-lipoxygenase)
- APC (APC regulator of Wnt signaling pathway)
- ARF6 (ARF GTPase 6)
- ARFGEF1 (ARF guanine nucleotide exchange factor 1)
- ARL2 (ARF like GTPase 2)
- ARPC1A (actin related protein 2/3 complex subunit 1A)
- ARPC1B (actin related protein 2/3 complex subunit 1B)
- ARPC2 (actin related protein 2/3 complex subunit 2)
- ARPC3 (actin related protein 2/3 complex subunit 3)
- ARPC5 (actin related protein 2/3 complex subunit 5)
- ARPC5L (actin related protein 2/3 complex subunit 5 like)
- AVIL (advillin)
- BAG4 (BAG cochaperone 4)
- BAIAP2L1 (BAR/IMD domain containing adaptor protein 2 like 1)
- C15orf62 (chromosome 15 open reading frame 62)
- CAPG (capping actin protein, gelsolin like)
- CAPZA1 (capping actin protein of muscle Z-line subunit alpha 1)
- CAPZA2 (capping actin protein of muscle Z-line subunit alpha 2)
- CAPZA3 (capping actin protein of muscle Z-line subunit alpha 3)
- CAPZB (capping actin protein of muscle Z-line subunit beta)
- CARMIL1 (capping protein regulator and myosin 1 linker 1)
- CAV3 (caveolin 3)
- CCL11 (C-C motif chemokine ligand 11)
- CCL21 (C-C motif chemokine ligand 21)
- CCL24 (C-C motif chemokine ligand 24)
- CCL26 (C-C motif chemokine ligand 26)
- CCR7 (C-C motif chemokine receptor 7)
- CDC42EP1 (CDC42 effector protein 1)
- CDC42EP2 (CDC42 effector protein 2)
- CDC42EP3 (CDC42 effector protein 3)
- CDC42EP4 (CDC42 effector protein 4)
- CDC42EP5 (CDC42 effector protein 5)
- CDKN1B (cyclin dependent kinase inhibitor 1B)
- CLIP1 (CAP-Gly domain containing linker protein 1)
- CLIP3 (CAP-Gly domain containing linker protein 3)
- CORO1A (coronin 1A)
- CSF3 (colony stimulating factor 3)
- CTTN (cortactin)
- DLG1 (discs large MAGUK scaffold protein 1)
- DMTN (dematin actin binding protein)
- EML2 (EMAP like 2)
- EPS8 (EGFR pathway substrate 8, signaling adaptor)
- EVL (Enah/Vasp-like)
- FER (FER tyrosine kinase)
- FES (FES proto-oncogene, tyrosine kinase)
- FHOD3 (formin homology 2 domain containing 3)
- FKBP4 (FKBP prolyl isomerase 4)
- FMN1 (formin 1)
- GRB2 (growth factor receptor bound protein 2)
- GSN (gelsolin)
- HAX1 (HCLS1 associated protein X-1)
- HCK (HCK proto-oncogene, Src family tyrosine kinase)
- ICAM1 (intercellular adhesion molecule 1)
- INPP5J (inositol polyphosphate-5-phosphatase J)
- IQGAP2 (IQ motif containing GTPase activating protein 2)
- JMY (junction mediating and regulatory protein, p53 cofactor)
- KANK1 (KN motif and ankyrin repeat domains 1)
- KIRREL1 (kirre like nephrin family adhesion molecule 1)
- LATS1 (large tumor suppressor kinase 1)
- LMOD1 (leiomodin 1)
- LMOD2 (leiomodin 2)
- LMOD3 (leiomodin 3)
- MAP3K1 (mitogen-activated protein kinase kinase kinase 1)
- MAPRE1 (microtubule associated protein RP/EB family member 1)
- MAPT (microtubule associated protein tau)
- MLST8 (MTOR associated protein MLST8)
- MTOR (mechanistic target of rapamycin kinase)
- MYADM (myeloid associated differentiation marker)
- NCK1 (NCK adaptor protein 1)
- NCK2 (NCK adaptor protein 2)
- NCKAP1L (NCK associated protein 1 like)
- NPHS1 (NPHS1 adhesion molecule, nephrin)
- PAK3 (p21 (RAC1) activated kinase 3)
- PFN1 (profilin 1)
- PFN2 (profilin 2)
- PREX1 (phosphatidylinositol-3,4,5-trisphosphate dependent Rac exchange factor 1)
- PRKCD (protein kinase C delta)
- PRKCE (protein kinase C epsilon)
- PSRC1 (proline and serine rich coiled-coil 1)
- PTK2B (protein tyrosine kinase 2 beta)
- PYCARD (PYD and CARD domain containing)
- RAC1 (Rac family small GTPase 1)
- RASA1 (RAS p21 protein activator 1)
- RDX (radixin)
- RGS2 (regulator of G protein signaling 2)
- RICTOR (RPTOR independent companion of MTOR complex 2)
- SCIN (scinderin)
- SLAIN2 (SLAIN family member 2)
- SLC39A12 (solute carrier family 39 member 12)
- SLIT2 (slit guidance ligand 2)
- SNCA (synuclein alpha)
- SPIRE1 (spire type actin nucleation factor 1)
- SPIRE2 (spire type actin nucleation factor 2)
- SPTA1 (spectrin alpha, erythrocytic 1)
- SPTAN1 (spectrin alpha, non-erythrocytic 1)
- SPTB (spectrin beta, erythrocytic)
- SPTBN1 (spectrin beta, non-erythrocytic 1)
- SPTBN2 (spectrin beta, non-erythrocytic 2)
- SPTBN4 (spectrin beta, non-erythrocytic 4)
- SPTBN5 (spectrin beta, non-erythrocytic 5)
- STMN1 (stathmin 1)
- STMN2 (stathmin 2)
- TBCD (tubulin folding cofactor D)
- TENM1 (teneurin transmembrane protein 1)
- TMOD1 (tropomodulin 1)
- TMOD2 (tropomodulin 2)
- TMOD3 (tropomodulin 3)
- TMOD4 (tropomodulin 4)
- TMSB10 (thymosin beta 10)
- TMSB4X (thymosin beta 4 X-linked)
- TMSB4Y (thymosin beta 4 Y-linked)
- TPPP (tubulin polymerization promoting protein)
- TRIM27 (tripartite motif containing 27)
- TRIOBP (TRIO and F-actin binding protein)
- TWF1 (twinfilin actin binding protein 1)
- TWF2 (twinfilin actin binding protein 2)
- VASP (vasodilator stimulated phosphoprotein)
- VDAC2 (voltage dependent anion channel 2)
- VIL1 (villin 1)
- VILL (villin like)
- WASHC1 (WASH complex subunit 1)
